Organism: Mus musculus
Source: Gene Ontology annotations
Aspect: cellular component
Evidence codes: IBA biological aspect of ancestor; IDA direct assay; IEA electronic annotation; ISO sequence orthology

Genes annotated directly (9):
- Trappc6a (trafficking protein particle complex 6A): part of, IBA
- Trappc6b (trafficking protein particle complex 6B): part of, IBA
- Trappc5 (trafficking protein particle complex 5): part of, IDA PMID:17027922; IEA; ISO
- Trappc3l (trafficking protein particle complex 3 like): part of, IEA; IBA; ISO
- Trappc12 (trafficking protein particle complex 12): part of, IBA; IEA; ISO
- Trappc2 (trafficking protein particle complex 2): part of, IDA PMID:17027922; ISO
- Trappc1 (trafficking protein particle complex 1): part of, IDA PMID:17027922; IEA
- Trappc3 (trafficking protein particle complex 3): part of, IDA PMID:17027922; IEA; IBA; ISO
- Trappc4 (trafficking protein particle complex 4): part of, IDA PMID:17027922; IEA; IBA; ISO

Genes annotated directly: part of, IEA; ISO (5):
- Trappc10 (trafficking protein particle complex 10)
- Trappc11 (trafficking protein particle complex 11)
- Trappc2l (trafficking protein particle complex 2L)
- Trappc8 (trafficking protein particle complex 8)
- Trappc9 (trafficking protein particle complex 9)

Further genes annotated to more specific terms (2):
Trappc14, Trappc13

GO term: TRAPP complex
A large complex that acts as a tethering factor involved in transporting vesicles from the ER through the Golgi to the plasma membrane. A TRAPP (transport protein particle) complex has a core set of proteins which are joined by specific subunits depending on the cellular component where a given TRAPP complex is active.
Identifier: GO:0030008
Synonyms: transport protein particle; transport protein particle complex
Parent terms: is a vesicle tethering complex; is a intracellular protein-containing complex
Child terms with annotated genes: TRAPPI protein complex (1); TRAPPII protein complex (11); TRAPPIII protein complex (11)
